# A431 Nuclear Unclassified 30609389

Organism: Homo sapiens
Source: Enrichr library SubCell BarCode
Set type: proteins located in a subcellular compartment
Resource: http://www.subcellbarcode.org/

Genes (500):
ISL2, FBXO7, CFAP53, NUP93, DDX3X, MMS22L, SNRPD1, VEZF1, DCLRE1A, LYAR, TINF2, DONSON, HCAR2, FBXO28, GTF2H2, NFKBIL1, SLC25A32, SMARCD1, WDR48, NDC1, DBP, BRCA1, RUNX1, POLR2B, JADE1,
EIF4A3, SSBP4, SLC4A11, NUDT16L1, PHC2, BANF1, PNISR, BCLAF3, TASOR, COA7, NVL, PRCP, NHP2, NUP160, OAS3, LCORL, FUNDC1, RNF2, MACC1, ARSK, TOR2A, MCM9, PHC3, ZBTB8A, SPOUT1,
BANP, FAM204A, SLITRK3, NOP53, CREM, ARMC7, HIC2, NUP35, RAD17, INTS9, ADPGK, VILL, SAMD8, CHTOP, SNX27, POM121C, U2SURP, RSF1, BCL2, HOXA5, TBP, SERPINH1, CYP2S1, CHAF1A, REEP6,
SNRPF, RARA, ZNF367, CDK11A, XRCC6, LIFR, PPM1D, TRPC1, CBX7, MPND, SNRNP70, POU4F2, SLC25A51, EZH1, MRPL38, ZNF526, RAB11B, CIT, RPSA, CDK19, PHOX2B, ZNF2, AURKB, ACTR8, SLC25A40,
FBXL12, PRELID3B, PAOX, FADS3, PUS7, KLHL15, CPSF2, BCL6, FBXO33, TMX4, CLDN3, PCYOX1L, ZMYM5, GTF3C1, UGT1A6, ASPHD2, KCTD13, MEPCE, PPP1CA, NR1H2, LGALS1, EFNA5, LLPH, ELK3, RASA3,
CLDN1, KDM2B, MLLT10, COQ4, RALGAPB, PUS1, SLX4IP, TIGD1, ERICH1, LIPH, PLPP6, ZNF654, RBM18, SNRPD2, TRMT112, SLU7, EIF3E, ASCC2, DDX46, SLC25A19, NUP88, PLEKHH1, SRD5A3, DDX24, PICALM,
MPP2, NEMP1, LMNB2, ICA1, DCAKD, TAF1D, FOXB1, SF3B5, ARID4A, ATRAID, MAX, BOP1, LRR1, CPSF4, PTBP3, NUDT21, C5orf24, METTL4, MT-ND2, INCENP, EXOC1, RPUSD4, YEATS4, CDK2AP1, GNA11,
ILF2, MAFG, TADA3, HNRNPF, GPRC5B, FIS1, SMARCD2, LEMD2, TAF8, PXK, SRFBP1, IFI16, MLLT1, TOP1MT, TMEM209, KIAA1586, PAXIP1, DPF1, S100A10, METTL17, DNASE2, KCTD10, NOLC1, PRRC2B, KAT6B,
ZC3H3, TMEM41A, PHF20, BARD1, RFX2, GTF2H4, ZNF579, ACADS, ANXA9, ZNF532, TMEM33, HOXD8, TPP1, TAF13, PLPP3, HNF4G, DDX5, PRDM2, MX2, SNRPA, CCDC71L, BYSL, ITSN2, ZNF133, SPTA1,
HNRNPK, SERPINF2, CNOT11, UBE2I, NOM1, RAC3, PARP9, ARSA, RBM15B, POLR1F, BRD9, TGFBI, NKIRAS2, SCMH1, TMEM94, ADARB1, OVOL1, PCGF2, CKAP2, SLFN11, MECOM, SNTB2, MTA3, RNF6, TERF2,
CIRBP, SBF1, NABP1, NPAS2, CDK9, TMEM135, PRDM10, TFAM, SGF29, BRD7, NUP62, FOXL2, H2AC21, NCBP3, KDM6A, BRI3, ZNF66, ARID2, KIAA1671, CENPU, TRA2B, SLFN5, TASOR2, HOXC13, TSSC4,
UVRAG, PRR14, MPDU1, SORBS1, INTS14, NXT2, ZNF106, CPSF3, GOSR2, B9D2, C19orf47, TRIM60, DHX30, RBM41, CNOT6L, AKIRIN1, PRDM4, SART1, MT-ND1, DOT1L, SCN2A, PIAS4, TLNRD1, PPHLN1, KAT8,
KIF20A, CDK10, RBFOX2, LSM2, GXYLT1, ABT1, WDR76, ZNF451, SLC25A4, UFSP2, MTHFS, HNRNPH1, ARL6IP6, HOXA9, TYK2, PIGV, NUP54, RBM22, C14orf93, KXD1, FBXW7, PHF20L1, CERS6, ZNF580, BEND3,
SF3B2, DUOX1, SPTBN2, RBM23, ZNF578, DNAJB6, TMEM68, RBM5, PHF1, CERCAM, SP140L, SMARCA5, NAIF1, SMARCB1, PYROXD2, INO80B, CNOT1, ZNF664, ORC5, DCLRE1B, SHROOM2, TMEM184A, NOP14, PLBD2, NKAPD1,
DAZAP1, NUP133, CCM2, TOP3A, KCNK6, SNRPD3, RAVER1, PAQR7, CDCA7L, POGLUT1, CCNF, SGSM2, KRI1, HASPIN, NUP107, ATM, ZNF384, ANAPC4, PIGA, EFCAB11, ZDBF2, NAGLU, ADAM21, RGPD8, INTS15,
NFRKB, FUT4, TLR5, WNT8A, UGGT1, TRAPPC1, DEPDC1, ARHGAP10, INO80, IL18R1, HMGA2, CREG1, MOSPD1, KLF10, SPOP, OVOL2, LSM4, CENPQ, FAHD2A, MAP4K4, ORC4, ATP1A3, NOP56, CNOT2, NCAPG2,
TERF1, MDC1, TADA2B, TIMM8B, SERPINA3, PITX2, LGALS3, TM4SF1, ELF4, SMARCA2, WDR82, TM7SF3, KDM7A, PPIH, KATNAL2, AFDN, TRO, MFAP1, BRPF3, CDT1, ZNF318, TEAD1, PRDM11, ZSCAN20, GKAP1,
CXCL16, ILF3, FBXO11, NCAPD3, FANCI, TBX1, NOP58, ATR, NDUFC1, KPNB1, IFFO2, SMC1B, TGFBR3, STEEP1, NHLRC3, NOL7, SON, ARF6, MYC, MEN1, NEMP2, MPLKIP, HMGA1, BRPF1, ZNF566,
H1-1, TMA16, APTX, TARBP2, TSR1, ARMC8, MRPS33, WDR33, SCOC, SUDS3, NSD3, TSPO, RBM48, RNF213, MTERF1, RGPD3, TYW2, KMT5A, PRDM1, ABHD6, CELF2, ARL5B, RREB1, TCEANC2, DEPDC1B,
AP2A1, CWC25, EPM2AIP1, XRCC5, TRA2A, RTRAF, DKC1, COMP, ZMAT2, YJU2B, TRIP12, CSNK1A1, METAP1D, ZNF691, PPP3R1, EIF3M, ZIC4, PEX2, ZNF682, SNIP1, RAD18, HOXB13, NXT1, NUP98, LDB1
